Relations of Homo sapiens RPS14P3 in curated interaction databases, through Pathway Commons

RPS14P3 interacts with AARSD1 (BioGRID) [PMID 33961781]; ACTBL2 (BioGRID) [PMID 33961781]; ADD2 (BioGRID) [PMID 33961781]; CDH3 (BioGRID) [PMID 33961781]; CELSR2 (BioGRID) [PMID 33961781]; CHMP1A (BioGRID) [PMID 33961781]; CLTCL1 (BioGRID) [PMID 33961781]; FAT3 (BioGRID) [PMID 33961781]; FAT4 (BioGRID) [PMID 33961781]; ITPA (BioGRID) [PMID 33961781]; PCDH7 (BioGRID) [PMID 33961781]; PTGES3L-AARSD1 (BioGRID) [PMID 33961781]; TSC22D3 (BioGRID) [PMID 33961781]; TUBB3 (BioGRID) [PMID 33961781]; ZNG1A (BioGRID) [PMID 33961781].